# cfa-miR-8791b

Organism: Canis lupus familiaris
Source: miRDB v6.0
Method: targets predicted by MirTarget, scored from 50 to 100; a score above 80 is most likely real

Predicted targets, score 80 to 90 (41):
GPR155, GRIA1, DGKG, LY6G6F, SMYD4, ZNF175, PIGA, TPM1, VSTM2A, SSR3, PRUNE2, TMEM33, TNR, TTC29, TIGD4, VIM, MACF1, PPP1R14C, HSD17B12, EYA3, NFS1, H2AC11, PTBP1, RUNX1T1, RIT1,
PRSS23, ATF6, MAP7, DNAAF5, GOSR2, LOC491432, TPD52, FAM168A, RBFOX2, CHSY3, VPS4B, TMEM38B, PRND, SEC22B, PRRG3, NTRK2

Predicted targets, score 90 to 100 (17):
MYD88 ZNF24 TCF12 EHF SELENOP PPFIA1 MYT1L SRPK2 PGRMC2 UBE2F RTN4RL1 SNX5 ZC3H6 SMIM23 RAB4A MRAP2 SLC22A10

Transcript models since retired from RefSeq, score 80 or more (139):
XM_003432258 XM_003433916 XM_005615505 XM_005615506 XM_005615697 XM_005615833 XM_005617811 XM_005618730 XM_005618840 XM_005618857 XM_005622493 XM_005623489 XM_005624298 XM_005625154 XM_005625155 XM_005625156 XM_005625383 XM_005625384 XM_005625914 XM_005625915 XM_005625916 XM_005626346 XM_005627154 XM_005629215 XM_005629216
XM_005629217 XM_005629218 XM_005629356 XM_005629357 XM_005629360 XM_005630085 XM_005630088 XM_005630924 XM_005630970 XM_005630973 XM_005630974 XM_005631118 XM_005631964 XM_005633525 XM_005633526 XM_005633528 XM_005633529 XM_005633958 XM_005634752 XM_005634821 XM_005635271 XM_005637485 XM_005638065 XM_005638066 XM_005638449
XM_005638450 XM_005638451 XM_005640749 XM_005641699 XM_005642083 XM_005642277 XM_005642344 XM_014106738 XM_014106741 XM_014109291 XM_014109430 XM_014109432 XM_014109494 XM_014110135 XM_014111205 XM_014111812 XM_014111813 XM_014111832 XM_014111894 XM_014111895 XM_014111896 XM_014111897 XM_014111898 XM_014112266 XM_014112275
XM_014112287 XM_014112917 XM_014112918 XM_014112919 XM_014115135 XM_014115173 XM_014116355 XM_014116367 XM_014116368 XM_014116957 XM_014117374 XM_014117375 XM_014117376 XM_014117377 XM_014117378 XM_014117379 XM_014117387 XM_014117696 XM_014117901 XM_014118263 XM_014119303 XM_014119304 XM_014119305 XM_014119306 XM_014119307
XM_014119308 XM_014119309 XM_014119310 XM_014119311 XM_014119312 XM_014119313 XM_014119314 XM_014119315 XM_014119316 XM_014119317 XM_014119318 XM_014119319 XM_014119320 XM_014119321 XM_014119322 XM_014119323 XM_014119324 XM_014119544 XM_014120355 XM_014120356 XM_014120357 XM_014120358 XM_014120359 XM_014120360 XM_014120361
XM_014121255 XM_014121946 XM_014121947 XM_014121948 XM_014121949 XM_014122570 XM_014122621 XM_537211 XM_538412 XM_844180 XM_848200 XM_849526 XM_850778 XM_861041
